dermatological manifestations of systemic disorders
Homo sapiens, Harmonizome dataset GWASdb SNP-Phenotype Associations

Link: http://jjwanglab.org/gwasdb/gwasdb2/gwasdb2/go_trait/HP:0001005
Set type: phenotype
Association: gene-phenotype associations by manual GWAS curation
Measurement: genetic association by data aggregation from genome-wide association and other genetic association studies

Genes (44):
- HBB (hemoglobin subunit beta)
- OR51F1 (olfactory receptor family 51 subfamily F member 1)
- OR51B5 (olfactory receptor family 51 subfamily B member 5)
- ABO (ABO, alpha 1-3-N-acetylgalactosaminyltransferase and alpha 1-3-galactosyltransferase)
- ATP2B4 (ATPase plasma membrane Ca2+ transporting 4)
- CDH13 (cadherin 13)
- POMGNT2 (protein O-linked mannose N-acetylglucosaminyltransferase 2 (beta 1,4-))
- ZNF804A (zinc finger protein 804A)
- DDC (dopa decarboxylase)
- NR1I2 (nuclear receptor subfamily 1 group I member 2)
- OR51E2 (olfactory receptor family 51 subfamily E member 2)
- MAST2 (microtubule associated serine/threonine kinase 2)
- DIS3L2 (DIS3 like 3'-5' exoribonuclease 2)
- SLC24A3 (solute carrier family 24 member 3)
- PLXNA4 (plexin A4)
- MTHFD1L (methylenetetrahydrofolate dehydrogenase (NADP+ dependent) 1 like)
- CNNM1 (cyclin and CBS domain divalent metal cation transport mediator 1)
- PLEKHA6 (pleckstrin homology domain containing A6)
- PRKN (parkin RBR E3 ubiquitin protein ligase)
- FAM53B (family with sequence similarity 53 member B)
- CIAPIN1 (cytokine induced apoptosis inhibitor 1)
- MAML2 (mastermind like transcriptional coactivator 2)
- STON2 (stonin 2)
- WWOX (WW domain containing oxidoreductase)
- MEIS1 (Meis homeobox 1)
- MTMR10 (myotubularin related protein 10)
- HNMT (histamine N-methyltransferase)
- POLR2C (RNA polymerase II subunit C)
- TSHZ2 (teashirt zinc finger homeobox 2)
- STAC (SH3 and cysteine rich domain)
- HNRNPUL1 (heterogeneous nuclear ribonucleoprotein U like 1)
- OR13D1 (olfactory receptor family 13 subfamily D member 1)
- CHST11 (carbohydrate sulfotransferase 11)
- GABRG3 (gamma-aminobutyric acid type A receptor subunit gamma3)
- LRRTM4 (leucine rich repeat transmembrane neuronal 4)
- LOC648987
- RYR2 (ryanodine receptor 2)
- ZNF329 (zinc finger protein 329)
- HIVEP3 (HIVEP zinc finger 3)
- OPCML (opioid binding protein/cell adhesion molecule like)
- LOC400927
- LINC01587 (long independently transcribed non-coding RNA 1587)
- DCLK1 (doublecortin like kinase 1)
- DEPTOR (DEP domain containing MTOR interacting protein)
